T cell, Liver, Liver metastasis
Mus musculus, CellMarker 2.0

Cell Ontology: CL:0000084
Papers: Liver metastasis restrains immunotherapy efficacy via macrophage-mediated T cell elimination. Nature medicine 2021 (PMID 33398162)
Tissue: Liver
Condition: Liver metastasis

Marker genes (3):
- Cd247 (CD247 antigen): reported as Cd3; experiment (PMID 33398162)
- Cd4 (CD4 antigen): experiment (PMID 33398162)
- CD8: experiment (PMID 33398162)
